# Neu-Laxova syndrome

Organism: Homo sapiens
Source: DisGeNET, all sources
Class: Disease or Syndrome

Score 0.3 or more (2):
- PHGDH (phosphoglycerate dehydrogenase)
- PSAT1 (phosphoserine aminotransferase 1)

Score below 0.1, mostly text-mined (8):
MSH6, HLA-DRB1, KPNA3, ATXN3, PTPN11, SNAI1, TARDBP, SAMHD1

UMLS: C0265218
